Relations of Homo sapiens RPTN in curated interaction databases, through Pathway Commons

RPTN interacts with DDX39A (BioGRID) [PMID 32393512]; FNDC5 (BioGRID) [PMID 33961781]; GABARAPL1 (IntAct) [PMID 20562859]; GABARAPL2 (IntAct) [PMID 20562859]; MAP1LC3B (IntAct) [PMID 20562859]; OTUD4 (BioGRID) [PMID 19615732].